Organism: Mus musculus
Source: miEAA, miRPathDB GO Biological process mature

microRNAs (18):
mmu-miR-1224-5p mmu-miR-1968-5p mmu-miR-291a-5p mmu-miR-291b-5p mmu-miR-3058-5p mmu-miR-3074-1-3p mmu-miR-3077-3p mmu-miR-328-3p mmu-miR-331-3p mmu-miR-335-5p mmu-miR-3475-3p mmu-miR-378a-3p mmu-miR-409-3p mmu-miR-486a-5p mmu-miR-486b-5p mmu-miR-493-3p mmu-miR-5133 mmu-miR-673-3p

microRNA set: T cell mediated immunity
